E2f8
Mus musculus, miEAA, miRTarBase mature

microRNAs (5):
- mmu-miR-3091-5p
- mmu-miR-466d-5p
- mmu-miR-466i-5p
- mmu-miR-466k
- mmu-miR-466l-5p
